negative regulation of shelterin complex assembly
Canis lupus familiaris, Gene Ontology annotations

Any process that stops, prevents or reduces the frequency, rate or extent of shelterin complex assembly.

Identifier: GO:1904791
Synonyms: down regulation of Pot1 complex assembly; down regulation of Pot1-Tpz1 complex assembly; down regulation of shelterin complex formation; down regulation of telosome assembly; down-regulation of Pot1 complex assembly; down-regulation of Pot1-Tpz1 complex assembly
Parent terms: is a negative regulation of protein-containing complex assembly; is a regulation of shelterin complex assembly
Regulates: negatively regulates shelterin complex assembly
Aspect: biological process
Evidence codes: IEA electronic annotation

Genes annotated directly (1):
- ZNF827 (zinc finger protein 827): involved in, IEA
